Organism: Homo sapiens
Source: miEAA, miRTarBase mature

microRNAs (13):
hsa-miR-1321, hsa-miR-4668-5p, hsa-miR-4739, hsa-miR-4756-5p, hsa-miR-4768-3p, hsa-miR-5584-5p, hsa-miR-6124, hsa-miR-665, hsa-miR-6840-3p, hsa-miR-6873-5p, hsa-miR-7106-5p, hsa-miR-7160-3p, hsa-miR-765

microRNA set: GNG3
